Organism: Homo sapiens
Source: Rat Genome Database disease ontology annotations
Further genes annotated only to more specific terms: 364
Evidence codes: EXP inferred from experiment; HEP high-throughput expression pattern; IAGP association of genotype and phenotype; IDA direct assay; IEA electronic annotation; IEP expression pattern; IMP mutant phenotype; ISO sequence orthology; ISS sequence or structural similarity; TAS traceable author statement

Genes annotated directly (253):
- ABCA1: IAGP PMID:11086027; IEA from GAD PMID:15118671
- ABCC6: IAGP PMID:12176944
- ABCG5: EXP from CTD PMID:11099417
- ABCG8: EXP from CTD PMID:11099417; IAGP from ClinVar PMID:25741868
- ABO: EXP from CTD PMID:21378990
- ACAT2: susceptibility, IAGP PMID:16195894
- ACE: EXP from CTD PMID:14989558; IEA from GAD PMID:15118671 | susceptibility, IAGP PMID:12975417
- ACP1: IAGP PMID:19246900
- ADAMTS7: EXP from CTD PMID:21378990
- ADIPOQ: IEP PMID:17878891 | susceptibility, IAGP PMID:27218147
- ADRB3: IAGP PMID:9126344
- ADTRP: EXP from CTD PMID:21378986
- AGER: IEP PMID:22337222 | susceptibility, IAGP PMID:20668462
- AGT: IEA from GAD PMID:15118671
- AGTR1: IAGP PMID:12975417; IEA from GAD PMID:15118671
- AGXT2: IAGP PMID:30284143
- AHSG: susceptibility, IAGP PMID:17062776
- AKT1: ISO PMID:18054314
- ALOX5AP: IAGP PMID:19596330
- AMPD1: susceptibility, IAGP PMID:11028479; IAGP PMID:24508110
- ANGPTL4 (angiopoietin like 4): EXP from CTD PMID:27135400
- ANKS1A: EXP from CTD PMID:21378990
- APCS: EXP from CTD PMID:12714198
- APH1B: IAGP PMID:18987747
- APOA1: EXP from CTD PMID:27135400; IEP PMID:2128269; IEA from GAD PMID:15118671
- APOA2: IEP PMID:17923573
- APOA5: EXP from CTD PMID:24097064; IAGP PMID:15177130
- APOB: IAGP PMID:28167353; IAGP PMID:9585673; IEA from GAD PMID:15118671
- APOC3: EXP from CTD PMID:24097064; IAGP PMID:14709372; IAGP PMID:15059615; 1 more
- APOE: IAGP PMID:12860263; IAGP PMID:15059615; IEA from GAD PMID:15118671; 1 more | susceptibility, IAGP PMID:14563588
- APOM: susceptibility, IAGP PMID:17674965
- AR: IEA from GAD PMID:15118671
- ARHGAP31: susceptibility, IAGP PMID:19706030
- ATP2B1: EXP from CTD PMID:22751097
- BCHE: susceptibility, IAGP PMID:17852836
- BRINP3: IAGP PMID:27461004
- BTNL2 (butyrophilin like 2): susceptibility, IAGP PMID:19882345
- C1orf167: IAGP PMID:31175347
- CARF (calcium responsive transcription factor): EXP from CTD PMID:34961328
- CBS (cystathionine beta-synthase): IAGP PMID:12855221
- CCL2: EXP from CTD PMID:11500196; IEP PMID:9537339; ISO PMID:16297799
- CCL26: susceptibility, IEP PMID:16620281
- CCR1: IEP PMID:12742282
- CCR2: IAGP PMID:12426226
- CCR5: ISO PMID:17449418
- CD36: IAGP from ClinVar PMID:25741868
- CD40LG (CD40 ligand): EXP from CTD PMID:16368305; IAGP PMID:22645426; IEP PMID:16494885; 2 more
- CDH5: IEP PMID:14695457
- CDKN2B: EXP from CTD PMID:23104008
- CELSR2: EXP from CTD PMID:34961328
- CETP: IAGP from ClinVar PMID:25741868
- CHI3L1: IEP PMID:17627189
- CLCN6: susceptibility, IAGP PMID:26740945
- CLU: IEP PMID:20711835
- CPE: severity, IAGP PMID:18080843
- CRP: EXP from CTD PMID:24868163; IEP PMID:19615354
- CST3: IEP PMID:17983622
- CUBN: susceptibility, IAGP PMID:33004870
- CXCL12: EXP from CTD PMID:21378990
- CYBA: IAGP PMID:14709372; IEA from GAD PMID:15118671
- CYP27A1: IAGP from ClinVar PMID:25741868
- CYP2R1: IAGP PMID:25003556
- DAB2IP (DAB2 interacting protein): onset, IAGP PMID:30595311
- DDAH1: IAGP PMID:30284143
- DDAH2: EXP from CTD PMID:17267746
- ECE1: IDA PMID:10973835; IEP PMID:8994440
- EDN1 (endothelin 1): IEP PMID:7968078 | severity, IAGP PMID:18923236 | treatment, ISO PMID:11927217
- ENG: severity, IEP PMID:21667051
- EPHX2: IAGP PMID:14732757
- EPO: EXP from CTD PMID:25245553
- ERCC2: susceptibility, IAGP PMID:27566080
- ERCC5: IEP PMID:35934844
- ESR1: EXP from CTD PMID:20559769; IAGP PMID:16159931
- ESR2: EXP from CTD PMID:20559769; IAGP PMID:16099331
- F2: treatment, IDA PMID:14961168
- F7: IAGP PMID:11334615; IEP PMID:10599031; IEP PMID:8522401
- FABP2: IAGP PMID:15059615
- FCGR2A (Fc gamma receptor IIa): IAGP PMID:20973705
- FCGR3A: susceptibility, IAGP PMID:15910853
- FES: EXP from CTD PMID:34961328
- FGB (fibrinogen beta chain): IAGP PMID:8565160
- FGF2 (fibroblast growth factor 2): IEP PMID:14585103
- FTO: IAGP PMID:24622111; IAGP PMID:28167353
- FURIN: EXP from CTD PMID:34961328
- GCK (glucokinase): susceptibility, IAGP PMID:15173029
- GDF15: EXP from CTD PMID:20855664
- GFOD1: EXP from CTD PMID:34961328
- GGCX: EXP from CTD PMID:34961328
- GJA4: IAGP PMID:15059615; IAGP PMID:16677656
- GNB3: EXP from CTD PMID:16141801
- GP6: treatment, IEP PMID:18585516
- GPX1: IAGP PMID:12655278; IEP PMID:16338763
- GPX3: IEP PMID:21679057
- GSR (glutathione-disulfide reductase): IEP PMID:16338763
- GSTM1: susceptibility, IAGP PMID:16620396; IAGP PMID:19102712
- GSTT1: susceptibility, IAGP PMID:16620396; IAGP PMID:19102712
- GUCY1A1: EXP from CTD PMID:22751097
- HECTD4 (HECT domain E3 ubiquitin protein ligase 4): EXP from CTD PMID:22751097
- HES6 (hes family bHLH transcription factor 6): IEP PMID:35934844
- HGF: IEP PMID:11669408
- HHIPL1: EXP from CTD PMID:21378990
- HMGCR: IMP PMID:12742282
- HMOX1: EXP from CTD PMID:12136229; IAGP PMID:12377749 | susceptibility, IAGP PMID:12136229
- HNF1A: susceptibility, IAGP PMID:25202455; IAGP PMID:28035729; IAGP PMID:33004870
- HP: IEP PMID:884791
- HSD11B1: sexual dimorphism, IEP PMID:23009206
- HSPD1: severity, IDA PMID:11222468
- ICA1L: EXP from CTD PMID:34961328
- IL10: IEP PMID:16460885 | susceptibility, IAGP PMID:29525679
- IL15: IEP PMID:16109314
- IL1B: IEP PMID:22780915
- IL33R (interleukin 33 receptor): severity, IAGP PMID:20602249
- IL6: IEP PMID:19368923
- IRAK1: EXP from CTD PMID:20524934
- IRS1: EXP from CTD PMID:10591678; IAGP PMID:10591678
- JCAD: EXP from CTD PMID:21378988
- KALRN: onset, IAGP PMID:19706030 | severity, IAGP PMID:25316661 | susceptibility, IAGP PMID:27218147; IAGP PMID:30483314
- KCNE2 (potassium voltage-gated channel subfamily E regulatory subunit 2): EXP from CTD PMID:34961328
- KCNJ8 (potassium inwardly rectifying channel subfamily J member 8): ISS from MouseDO
- KIF6: IAGP PMID:18222354 | sexual dimorphism, IAGP PMID:25629058 | treatment, IAGP PMID:26443250
- KL: EXP from CTD PMID:12669274; IAGP PMID:16579981; IAGP PMID:16979405
- LDLR: EXP from CTD PMID:21378990
- LEPR: susceptibility, IAGP PMID:27257426
- LIPA: EXP from CTD PMID:21378988
- LIPC: IAGP PMID:11916946; IAGP PMID:15099346; IEA from GAD PMID:15118671 | susceptibility, IAGP PMID:33004870
- LIPG: IDA PMID:16354105
- LMOD1 (leiomodin 1): EXP from CTD PMID:28530674
- LOX: ISO PMID:12393934
- LPA: EXP from CTD PMID:20435227; IAGP from ClinVar; IEP PMID:22056596
- LPL: IAGP PMID:8641022
- LRP8: onset, IAGP PMID:17847002
- LTA: EXP from CTD PMID:15266304; IAGP PMID:15973460
- LUM: IDA PMID:11890723
- MAP3K7: IEP PMID:32495070
- MAT2A: EXP from CTD PMID:34961328
- MEF2A: TAS PMID:15811259
- MIA3 (MIA SH3 domain ER export factor 3): EXP from CTD PMID:21378990
- MIR1-2: disease progression, IEP PMID:25728840
- MIR126: disease progression, IEP PMID:25728840 | severity, IEP PMID:27497911
- MIR133A1: IEP PMID:25728840
- MIR145: disease progression, IEP PMID:25938589
- MIR146A: EXP from CTD PMID:20524934; IEP PMID:31866771 | susceptibility, IAGP PMID:26909569
- MIR146B (microRNA 146b): EXP from CTD PMID:20524934
- MIR155: IEP PMID:31866771
- MIR195: IEP PMID:25728840
- MIR196A2: IAGP PMID:32092393
- MIR208A: IEP PMID:25728840
- MIR21: IEP PMID:25728840; IEP PMID:31866771
- MIR214: IEP PMID:25728840
- MIR223: treatment, IEP PMID:25350775
- MIR30A: disease progression, IEP PMID:25728840
- MIR30E: IEP PMID:30816508
- MIR320A: disease progression, IEP PMID:25728840
- MIR423: IAGP PMID:30289085 | disease progression, IEP PMID:32404537
- MIR499A: IAGP PMID:32092393
- MLXIPL: susceptibility, IAGP PMID:19571538; IAGP PMID:21726544; IAGP PMID:25179879
- MMP1: IAGP PMID:17893005 | severity, IDA PMID:15619398
- MMP12: susceptibility, IAGP PMID:10807873
- MMP3 (matrix metallopeptidase 3): EXP from CTD PMID:8662692; IAGP PMID:16100452; IAGP PMID:17893005
- MMP9: susceptibility, IAGP PMID:15191941 | treatment, ISO PMID:26261622
- MRAS (muscle RAS oncogene homolog): EXP from CTD PMID:21378990
- MRPS6: EXP from CTD PMID:21378990
- MTHFR: susceptibility, IAGP PMID:12387655; IAGP PMID:24315498
- MYLK: susceptibility, IAGP PMID:19706030
- NAMPT: IEP PMID:17283255
- NAT2: EXP from CTD PMID:21572414
- NBEAL1: EXP from CTD PMID:34961328
- NGF: IEP PMID:11935372
- NGFR (nerve growth factor receptor): IEP PMID:11935372
- NNMT: severity, IEP PMID:28174167
- NOD2: IAGP PMID:21565239
- NOS2: IEP PMID:14764920 | severity, IAGP PMID:14636285
- NOS3: EXP from CTD PMID:10510054; IAGP PMID:8564837 | susceptibility, IAGP PMID:16284093; IAGP PMID:19761682
- NPPA: IAGP PMID:12514664; IAGP PMID:22170009
- NPPB: EXP from CTD PMID:18022110
- NR1H3: IEP PMID:28871240
- NR3C1: IAGP PMID:12623935
- OGG1: susceptibility, IAGP PMID:23368530
- OLR1: severity, IAGP PMID:12810610; IAGP PMID:15562935
- PAPPA (pappalysin 1): EXP from CTD PMID:11586954 | severity, IEP PMID:16055491
- PARL: susceptibility, IAGP PMID:18758826
- PCSK9: EXP from CTD PMID:21378990
- PDGFD: EXP from CTD PMID:21378988
- PECAM1: EXP from CTD PMID:28530674; IAGP PMID:11795274; IAGP PMID:12732396
- PF4V1: IEP PMID:26283469
- PHACTR1: EXP from CTD PMID:21378990; IDA PMID:31499127 | sexual dimorphism, IAGP PMID:30777881 | susceptibility, IAGP PMID:27066539; IAGP PMID:27517945; IAGP PMID:27893421; 1 more
- PIK3C2G: IAGP from ClinVar PMID:25741868
- PLA2G7: disease progression, IEP PMID:17070179 | susceptibility, IAGP PMID:15115767
- PLPP3 (phospholipid phosphatase 3): EXP from CTD PMID:21378990
- PNPLA3 (patatin like domain 3, 1-acylglycerol-3-phosphate O-acyltransferase): IAGP PMID:31377187
- PON1: EXP from CTD PMID:21629682; IAGP PMID:11917194; IEP PMID:15785307 | susceptibility, IAGP PMID:10729395
- PON2: severity, IAGP PMID:12454802
- PPARA: susceptibility, IAGP PMID:16043164
- PPARG: IEP PMID:21709632
- PPP4C: HEP PMID:30015926
- PRDM16: EXP from CTD PMID:35590109
- PROCR (protein C receptor): EXP from CTD PMID:28530674
- PSRC1: EXP from CTD PMID:34961328
- PTGS2: EXP from CTD PMID:14642682
- PTH: IEP PMID:23460043
- PTPN1 (protein tyrosine phosphatase non-receptor type 1): IAGP PMID:21676396
- PTPN22: IAGP PMID:21846984
- PTPRD: IAGP PMID:22216278
- RBP4: IEP PMID:21645024 | disease progression, IEP PMID:18854400 | severity, IEP PMID:31278889 | sexual dimorphism, IEP PMID:25437889 | susceptibility, IAGP PMID:25479076
- RORA: IEP PMID:35934844
- SARS1: EXP from CTD PMID:34961328
- SELE: susceptibility, IAGP PMID:17578587
- SELP: IAGP from ClinVar
- SERPINA1: IEP PMID:7832094
- SERPINE1 (serpin family E member 1): susceptibility, IAGP PMID:9484978
- SERPINF2: IEP PMID:9184412
- SH2B3: EXP from CTD PMID:21378990
- SLC2A4: IEP PMID:21645024
- SLC5A3: EXP from CTD PMID:34961328
- SMAD3: IAGP from ClinVar PMID:25741868
- SOAT2 (sterol O-acyltransferase 2): susceptibility, IAGP PMID:16195894
- SOD1: IEP PMID:16338763
- SOD3: IDA PMID:10811593
- SORT1: EXP from CTD PMID:21378990
- SPP1: IEP PMID:21034455
- SREBF1: disease progression, IEP PMID:28367087 | severity, IEP PMID:31610782 | susceptibility, IAGP PMID:12752570
- SREBF2: disease progression, IEP PMID:28367087
- TAP1: IEA from GAD PMID:15118671
- TBC1D7: EXP from CTD PMID:34961328
- TBX2: EXP from CTD PMID:35590109
- TCF21: EXP from CTD PMID:21378990 | susceptibility, IAGP PMID:26909569
- TEK: IEP PMID:12814387
- TERT: EXP from CTD PMID:16890917
- TGFB1 (transforming growth factor beta 1): IEA from GAD PMID:15118671
- THBD: severity, IEP PMID:17012137
- TLL1: severity, IAGP PMID:21911782
- TLR4: EXP from CTD PMID:20524934; IAGP PMID:15632890
- TNF (tumor necrosis factor): IAGP PMID:15059615
- TNFRSF11B: IEP PMID:15926884
- TNFRSF1A: severity, IEP PMID:19845893
- TNNI3: IEP PMID:12221049
- TP53: IAGP PMID:29482350
- TRAF6: EXP from CTD PMID:20524934
- TRIB1: EXP from CTD PMID:24097064
- TTN: IEP PMID:12221049
- TWIST1: EXP from CTD PMID:34961328
- VAMP5: EXP from CTD PMID:34961328
- VAMP8: EXP from CTD PMID:34961328
- VDR: severity, IAGP PMID:9761785
- VEGFA (vascular endothelial growth factor A): EXP from CTD PMID:14668888; IEP PMID:15754021
- VIM: IEP PMID:21938407
- VTN: IEP PMID:15678274
- WDR12: EXP from CTD PMID:21378990
- WRN: IAGP PMID:11186893
- XRCC1: onset, IAGP PMID:24315498
- XRCC3: susceptibility, IAGP PMID:23368530
- ZC3HC1: EXP from CTD PMID:21378990
- ZFYVE21 (zinc finger FYVE-type containing 21): IAGP from ClinVar PMID:25741868

Shown not to apply (15):
- HMOX1 : no association, IAGP PMID:14691581
- ADRB3 : no association, IAGP PMID:11229427
- MTHFR : no association, IAGP PMID:15648053
- LDLR : no association, IAGP PMID:16459141
- HFE (homeostatic iron regulator)
- CD14 (CD14 molecule)
- IL10 : no association, IAGP PMID:29525679
- LRP8 : no association, IAGP PMID:18592168
- PECAM1 : no association, IAGP PMID:10780329
- NOS2 : no association, IAGP PMID:15843225
- APOA5 : no association, IAGP PMID:15306190
- APOB : no association, IAGP PMID:1732399
- KIF6 : no association, IAGP PMID:19371834; IAGP PMID:21458191; IAGP PMID:26997531
- LIPC : no association, IAGP PMID:12689525
- ITGA2 (integrin subunit alpha 2)

Disease: coronary artery disease
An artery disease that is characterized by plaque building up along the inner walls of the arteries of the heart resulting in a narrowing of the arteries and a reduced blood supply to the cardiac muscles.
Identifier: DOID:3393
Synonyms: coronary arteriosclerosis; Coronary Artery Diseases; CORONARY ARTERY DISORDER; Coronary Atherosclerosis; Ischemic Heart Disease; myocardial ischemia
Parent terms: is a artery disease; is a arteriosclerosis; is a Coronary Disease
Child terms with annotated genes: coronary artery vasospasm (7); coronary thrombosis (3); coronary stenosis (39); myocardial infarction (460); intermediate coronary syndrome (26); Cardiac Allograft Vasculopathy (3); Coronary Artery Disease, Autosomal Dominant 2 (2); Coronary Artery Disease, Autosomal Dominant 1 (1); Medial Coronary Sclerosis of Infancy (1)
